Organism: Homo sapiens
Source: Harmonizome dataset TISSUES Text-mining Tissue Protein Expression Evidence Scores
Set type: tissue
Association: protein-tissue associations from automated text-mining of biomedical literature
Measurement: association by text-mining

Genes (1646):
ESR1, ERBB2, AKT1, TP53, CASP3, CCND1, EGFR, BAX, CDH1, ABCB1, CDKN1A, BIRC5, PGR, TNFSF10, MMP9, ANXA5, MMP2, BCL2L1, CASP8, CASP9, PARP1, MTOR, CDK2, JUN, STAT3,
INS, SRC, CD44, HRAS, GAST, ERBB3, IGF1, PTEN, CDK4, IGF1R, PTGS2, ESR2, ABCG2, HDAC9, MUC1, AHR, PLAU, TGFB1, CCNB1, CYP1A1, AR, XIAP, FN1, TOP1, VEGFA,
TYMS, HIF1A, KRAS, TNF, CALCOCO2, BRCA1, CASP7, CD24, BCL2, HSP90AA1, NRAS, AFP, CDK1, CTSD, PCNA, MDM2, CXCL8, NFKBIA, MET, H2AX, OCLN, ALB, SMAD4, RAC1, PPARG,
BECN1, RAC3, HNF4A, CDKN1B, H3-7, H3-3B, H3-3A, CDC25C, INSR, SI, ABCC3, GSTA1, ERBB4, GRP, IL6, ZHX2, CHEK1, FOS, TJP1, GSTA2, FASLG, AKR1B1, CYP1B1, CXCL12, MAPK8,
BCL2L11, FOXM1, CDKN2A, ZEB1, IL1B, GSTA4, IGFBP3, VDR, DIABLO, GSTA3, TAT, RPS6KB1, HDAC1, CDH2, IGHV3-30, EPCAM, TERT, MMP7, ODC1, RB1, DNMT1, EIF2AK3, CDK6, MAPK3, CFTR,
FURIN, PXN, ATM, TFF1, SKP2, DNTT, CDC25A, IRS1, PROM1, CAV1, HNF1A, MUC2, MYC, FASN, STAT1, HSPA4, GSTP1, DNMT3B, EIF4EBP1, SST, CXCR4, ABCC1, NQO1, PLG, CLDN1,
LOX, CAT, CDC42, FGF2, TIMP2, JAK2, EIF3A, BSG, MMP14, TF, MIR21, NR3C1, SMAD2, CA9, AREG, SOD2, GRPR, MMP1, CLDN7, SMAD3, SP1, AIFM1, FADD, PAK1, BIRC2,
NR1I2, IFNA1, GPER1, BTG2, PTHLH, PTPA, SEBOX, TNFRSF10B, PLK1, PHB2, TIMP1, ABCC2, TSPO, PPIG, DDIT3, CTNNB1, CLDN4, MCRIP2, PTPN11, FOXA1, ALPG, F2, ALPL, FLT1, ALPP,
CDX2, ICAM1, ID1, DHFR, CYP3A4, APOB, CSK, PTK6, IGF2, NME2, ETS1, NOTCH1, EZH2, BRMS1, GLI1, BRMS1L, KDR, KRT8, GREB1, GADD45A, PRKDC, EPHA2, PIK3CA, NME1-NME2, RAD51,
RARB, IGFBP1, PPARA, MUC4, EGR1, TYMP, DECR1, TGFBR2, GRB2, MAPK14, GLB1, TFRC, MTA1, CRYZ, DNAH8, DPP4, S100A4, GSK3B, BIRC3, NR1H4, AKT2, SPP1, HEATR6, MRPS7, NIT1,
SLC2A1, CSN1S1, GPX1, ARSH, FTH1, SPHK1, GAPDH, GDF15, YBX1, BRCA2, TOB1, TXN, KRT19, PTPN12, VEGFC, RELA, LGALS4, CHKA, TNS1, CALM1, KLK3, PDCD4, SNAI1, HPSE, CALM3,
CALM2, GCG, PCSK9, MIR221, THBS1, CREB1, HBEGF, GPC3, ETV4, SIRT1, FGF1, FTL, SFN, NDRG1, ILK, LAMTOR5, PELP1, ATG5, LGALS3, NFIB, AURKB, CCN5, NFIC, CTTN, TFF3,
PCSK7, MUC5B, SLC15A1, SLC2A2, TGFBR1, MAP4, GPX4, NUCLEOLIN, DIRAS3, ZEB2, KRT18, NFIX, ELANE, LPA, PTPRD, MAP1LC3B, ELAVL1, NTS, PRKN, TWIST1, HSD17B1P1, ITGB1, NFIA, CA7, NPC1L1,
BCAR1, DLC1, FOLH1, CTSB, BNIP3, MGAT5, PKM, HMOX1, ACTG1, TGFB2, BCAR3, ITGA2, GPX5, IL2, CASP6, TBX1, IRS2, ACTB, XBP1, KLF4, CFLAR, HK2, IGFBP2, CASP2, APAF1,
CCNE1, MLH1, EZR, ATF4, UGT1A1, HGF, LEP, PRLR, VIP, CCKBR, FGFR2, EIF4E, ANXA2, SERPINE1, HDAC2, CEACAM1, HSD17B1, HDAC6, MTTP, PRDX5, STS, IL24, CD82, CEACAM6, SULF1,
CTNND1, MX1, MIR145, CCNE2, CCN1, JAK1, ESRRA, TNFRSF1A, FOXO1, IRF1, RARS1, SELE, FOSL1, TGM2, RNASEH2A, RPS6, GJA1, HK1, HDAC3, SLC5A5, CCND3, EIF2S1, CYP1A2, ATG7, IL17C,
ATF3, RALA, SDC1, MMP11, NANOG, PRL, HBA1, RXRA, HLA-A, TNFRSF10A, IL32, CIP2A, UGCG, RUNX3, CDK7, SOX2, FGFR1, WNT5A, BBC3, CCL2, MVP, SULT1A1, CARD17P, EFNA1, HBA2,
BMI1, MAPK9, SLC35A2, CDC25B, UGT1A6, COL18A1, IGFBP5, RASSF1, AXIN1, TAS1R3, F2RL1, S100P, PLEKHB1, PSMC6, PCCA, ZBTB10, F3, HMGCR, IL1A, NCOR1, CCL20, AK6, NDRG2, C19orf48P, TUBA1A,
ATP2C1, CSF2, SERPINB1, MMP3, SMUG1, PKN1, MIR222, MIR10B, MBTPS1, CD81, GSTM2, SIAH1, PCSK6, STAT5B, HMGA1, ST14, HIVEP3, HSP90B1, DACH1, TYRO3, ERCC1, FGF7, CBL, TAP1, DKK1,
MAP2, RHAG, ALOX5, MTDH, VHL, BUB1B, NFE2L2, SRSF1, MAPT, SULT1E1, HSF1, NBPF10, H4C13, H4C16, TLR4, PTPN3, APOA1, CEACAM5, NHERF1, KDM1A, CCN2, CD34, GRB7, SLC16A1, H4C3,
H4C2, H4C1, H4C6, H4C5, H4C4, H4C12, H4C11, H4C9, H4C8, H4C15, ENPP2, H4C14, MSH2, E2F1, NRP1, PI3, STK11, SNAI2, SAT1, IQGAP1, RET, UGT1A10, PTTG1, LTF, PTGER4,
WNT3A, HPGDS, ALOX12, CD4, UGT1A9, AGR2, RCC1, BTC, UGT1A8, ETS2, MAPK1, CASP4, HMGA2, SREBF1, IKBKB, SDC2, DCK, RGN, XPO1, MYLK, SCARB1, HNF1B, PPM1D, AKR1C2, CCNG2,
SYNE1, IFNB1, LGALS7, PIGR, ALPI, NOX1, NCOA1, PTPN1, B3GAT2, SOCS3, CCNA2, COPS5, MMP10, ASGR1, PTPN13, FSCN1, ABCA1, SLC11A2, ATG12, CD86, BAG1, RARA, JUP, HAMP, SSTR2,
SHH, TIAM1, GSN, LCT, MIR17, SFRP1, KEAP1, XRCC6, ASGR2, ENO1, SLCO2B1, BIK, FTO, LDLR, CASP10, WWOX, JUND, ALDH3A1, ERP29, ROCK1, DPYD, TOP3A, HDGF, CREBBP, HSPD1,
PHB1, STMN1, PLA2G1B, RHOB, MMP13, NR0B2, CLDN3, RRM2, APC, SULF2, TFF2, ADAM10, CD55, ERN1, NPM1, CCND2, CTSS, SNCG, GPX2, AURKA, UGT1A5, GNRH1, ATF6, HLA-B, ABCC4,
WEE1, IGFBP7, UGT1A4, ENDOG, LDHA, PKLR, ADAM17, NUPR1, ST6GAL1, HSD17B2, CXCL1, RELB, ANPEP, CANX, TFAP2A, ROCK1P1, FOLR1, JAG1, SMAD7, PPP2CA, DKK3, S100A6, TNC, UGT1A3, DYRK1B,
STAT5A, USF1, ZBTB7A, CDH11, TM4SF5, UGT1A7, HTATIP2, MSN, CHGA, KAT2B, CDX1, ATIC, AKT3, SLC36A1, ITGB4, MIR22, TNFRSF11B, DICER1, TLR5, PLAT, BIRC7, MGMT, NR1I3, VCL, SREBF2,
UPP1, NTSR1, CEBPB, ELF3, ARNT, PSMD10, LGALS1, CYP24A1, DNMT3A, YY1, CXCL10, CCR4, ATR, BTG3, AKR1B10, MST1, SPDEF, GCK, WNT1, KLK10, CASR, TNFRSF6B, IL4, DUSP6, P4HB,
MSLN, CDC37, MAT2A, OSM, IGFBP6, RPTOR, NOTCH4, PDZD4, CSE1L, CUL1, CALR, RBMS1, CDC20, NR5A2, LEF1, SULT1A4, SHBG, SLC29A1, NELFB, PIM3, LCN2, AKR1C1, KLF10, SCGB2A2, NGF,
LOXL2, RACK1, GNRH2, SMO, MIER1, ITGA6, MAT1A, PBK, CXCR2, LPAR2, ANG, HMGB1, SPHK2, CDH17, NEDD9, MKI67, RDX, PRDX1, SQSTM1, MUC6, PCSK2, STARD13, PDGFB, STC1, CCK,
MACROD1, GSR, CD46, MIR203A, NCOA3, ARHGAP1, MFGE8, ARFGEF3, SMPD3, UPRT, PIP, PFN1, SPINT1, CCL5, RAC2, GPR176, SLCO1B3, ANXA1, AKR1C3, FBXO17, SLC25A26, TXNRD1, WWP1, PEBP1, CCNA1,
XAF1, MUC21, HPX, TFAP2C, SLC49A4, CTRL, CCNG1, QSOX1, GLI2, MIR146A, PAH, SARS1, ANGPTL4, FGFR4, IL6R, GKN2, CDCP1, SERPINA1, CD151, S100A7, PGRMC1, CYP2E1, CLDN6, BAK1, LEPR,
OGT, AXL, BNIP3L, EPHB4, TGM1, G6PC1, HAS2, CLU, BAG3, POR, SLC10A2, ADCY2, SMARCA4, ABCC5, GLS, CYP2B6, TMX2, MAP2K4, CDK9, RECK, BMP6, SRF, MAP2K1, CARM1, REL,
THEMIS2, LAMP1, USF2, HSD17B6, PGK1, PRKD1, IGFBP4, NRG1, TLR2, GNRHR, KIF11, DNASE1, HPR, ZNF217, TRIM25, LIMK1, PEX6, PDPK1, ITGA5, OGFR, KISS1, MAP3K5, MIR183, LASP1, EEF1A1,
PPP1CA, PTN, SULT1A3, APOE, ASNS, MIR210, PFKFB3, PLD2, SLC16A3, DDR1, GLS2, ABCB4, PTK2, CCAR2, SKP1, MUC3A, ADAM9, CYP27B1, CTBP1, PIN1, MGAM, CACYBP, ZG16B, MIR96, STAT6,
IL11, HSPB1, DDB2, ING1, PLCG1, TIMP3, PLEK, STC2, MARVELD2, HDAC4, CD9, MT1E, CYP26A1, TJP2, GATA6, CDC6, SGK1, DNM2, PML, PPP1R12A, RPS6KA5, PEMT, GART, KRT7, SLC16A4,
KLF5, PPP1R10, RRM2B, PEPD, KHDRBS1, MRE11, TXNL1, GATA3, PDGFRB, FOXO3, LGALS3BP, SPINK1, CCNB2, GUSB, GZMB, TLR3, ATF2, SLC1A5, ADAM15, ARF6, PDCL2, MDK, NOTCH3, TOP2A, RUNX2,
MT1X, ST3GAL1, CTCF, DEFB4A, SMPD2, ANGPT2, HSPA8, CD59, EEA1, PPARD, PRIMA1, STX1A, GKN1, NOS2, TK1, MCM7, CLCA2, NCOA2, VCAM1, MECOM, SATB1, SLC30A1, SLC39A4, IFNA2, MUC16,
TRPV6, MAP3K11, HIC1, SLC6A6, CXCR1, UCK2, KPNA2, MIR192, KLK6, BMP7, ABCF2, HSP90AB1, VMP1, FPGS, SFRP2, TXNIP, CD63, SPARC, E2F4, FOXP2, KRT20, MYD88, SLC5A6, MIR26B, CAVIN1,
CD80, NOTCH2NLA, LRP6, NOTCH2, ST3GAL4, RBP2, NFYA, STAT2, CDKN1C, PIK3CB, ITGAV, GPC1, PAOX, PAK4, LAP3, FHIT, TSC2, PRF1, POLDIP3, NCAM1, ATF5, TRADD, CLIC1, NMU, EPO,
CISH, JAK3, NEK2, CA2, BHLHE40, BTG4, SOS1, CIB1, MIR100, HEPH, SLCO1B1, KCNN4, CORIN, PDZK1, HNMT, MICA, GPI, GIPC1, ESRRG, TOP2B, PSCA, L1CAM, TOB2, HNRNPC, ARHGAP35,
BCL2L12, TYK2, FHL2, CXCL5, ACP3, SERPINB5, S100A14, MT1G, HAS3, MAP3K20, PCSK1, NR2F2, ASPSCR1, APOA4, PPIA, HDAC8, BARD1, GGH, G6PD, SLC26A3, P2RY2, MNX1, ID2, SULT2A1, NRIP1,
PTGS1, GJB1, PRMT1, GLO1, TAGLN, WT1, UCK1, RNF115, SLC39A6, RGS19, TPM1, UCKL1, LALBA, CEBPD, MCL1, CALCA, TRAF3, EPHB6, BMP2, IBSP, KRT5, PLK4, DDIT4, GRN, CYP2D6,
AXIN2, TKT, SLC25A16, CYP2D7, NGFR, CYP7A1, GFER, TGFB3, EEF1A2, RIPK1, IL10, CBS, RAD9A, MT2A, MIR31, KLRK1, ENPP7, CCR7, IGF2R, ARID4A, PINX1, EBAG9, CAPNS1, BCKDHB, SDC4,
NR4A1, GABARAP, EP300, CD79A, SOCS2, EPOR, LGR5, LDHB, IGF2BP1, PTCH1, DROSHA, RNASEL, CRK, HPGD, AKAP12, PRKD3, HP, CACNA1B, SIX1, LIN28B, MYBL2, VIM, S100G, DES, GLCE,
NF1, BUB1, WIF1, SIAH2, CRABP2, CA4, FLOT1, HNRNPA1, FFAR1, MIRLET7B, NME3, SDHAF2, PPP1R15A, RIGI, MGAT3, C3, HSPA5, EEF2, HNRNPDL, CTSL, RTN4R, RPS6KA1, ING4, MIR214, PA2G4,
CCAR1, ARHGAP18, LIFR, GOT2, MTA3, CCL13, VASP, FYN, CNR1, GHR, TKTL1, ATP7A, RICTOR, F2R, KAT5, CSF1R, MSH6, TFIP11, TRPM7, ENGASE, EEF2K, HPN, RNASE1, RERG, RPSA,
GPLD1, CD40, COMT, SAFB, FXYD3, FGF8, TTC9, DLGAP5, TP53INP1, CES1, ITGA3, DAB2, S100A8, FOLR2, SELENOS, MIRLET7C, FOXA2, MYLK3, ST3GAL3, ST6GALNAC1, SLC31A1, BCAS3, RASA1, PTPN6, CXADR,
HGFAC, RAD50, ROCK2, PITPNM3, F11R, FUT3, LYVE1, MTSS1, NME4, APOC3, TRERF1, CLCA4, NOX4, RAP1A, CSNK2A1, CCNH, CILK1, RAB25, IFNAR2, DVL1, PDZD2, WASF3, PKD1P6, SELP, ARL2,
DR1, FBXW7, CST6, ST13, BAD, M6PR, ARHGDIA, SLFN12, PSG5, B4GALT1, CYBRD1, XPA, MTAP, CIITA, SYK, HSD11B2, IL13, ASAP1, PRDX2, MYB, B2M, GRHL2, ZNF224, MACROH2A1, CDA,
CHFR, GSTA5, NHERF2, H2AC20, SLC46A1, CBR3, TIPARP, H2AC18, H2AC19, ADK, ASS1, SLC10A1, HNRNPK, FGF19, ALCAM, NOX5, ZNF703, PARPBP, SPACA5, TLR9, IL18, TMPRSS2, AACS, KLF6, MIF,
TSG101, CSN2, GABRE, APOA2, ARF3, TNFRSF12A, DVL2, NAMPT, PLD1, ITGB3, HSPA1A, BCAS4, ANGPT1, CXCL14, SLC2A5, SMARCE1, MARVELD3, GGT1, PRMT2, ATP4A, ITGB6, ID3, HOXB7, SMS, FMNL2,
SMPD1, BMP4, PRDX4, CHPF, AGO2, RRAS, ACSL4, CAST, MIR27B, SEMA3B, PAEP, GHRH, SOX4, GLUL, DUT, CDSN, BCAS1, PTS, TPI1, HOXA5, SESN2, FABP6, KLHL18, CDH5, KLK7,
PFKM, RAD21, ANXA4, STX2, CYP2C9, SERPINA4, SULT1C4, PRDX6, KLF8, PFKFB4, PTH, RNF41, H2AC17, ST8SIA2, SP3, CALCR, KMT2B, RBP1, FLOT2, H2AC11, PLK2, FKBP4, CYP19A1, GINS2, MAGED2,
OR2AG1, SAR1A, MELK, YWHAZ, CLCA1, SLC28A1, SULT1A2, GUCY2C, MIR191, VAV2, ORAI3, ERLIN2, APEH, NME1, FUT2, PKD1, FAP, LYZ, HPD, GCLC, CXCL16, GADD45B, FZD7, VCP, CNN1,
PRDX3, ATP12A, LYN, HMX2, ZBTB4, RNF31, MIR133B, MIR93, CPE, SLC2A12, MAP2K3, LAMB2, TRIM44, PIGF, SRPK1, FST, ISG20, E2F3, NOG, TSPAN8, MX2, ARHGDIB, EPHB2, SUV39H1, ITGB8,
SLC40A1, PEBP4, EIF3H, TRIB3, MT1F, TPD52, SLC22A1, ADM, RIN1, MACC1, MMP16, PRODH, PSMD11, ALDH1A1, HINT1, MIR25, PDGFD, SSTR1, FBLN1, CAPG, YPEL3, MTA2, MARK2, SMYD3, UCP2,
MUC17, RAP2B, RAB1B, RARG, MARCKS, PRC1, ARID1A, NPS, DUSP1, UBE2H, SIRT2, SAA1, PYGB, CCL15, CBX5, CD58, SLC19A3, ANXA7, ADA, NMB, ANXA3, NT5E, RRM1, HLA-C, OSGIN1,
PTPRJ, KMT5C, IARS1, AMD1, TP53AIP1, SSTR5, ARHGEF1, ACO2, SAFB2, TCN2, EREG, FLT4, CSF1, PPP6C, KAT7, APOBEC1, PCK2, BHLHE41, ACD, HEPACAM, DAB2IP, ADAMTS1, HSPA9, LY96, PRP4K,
NLK, HOXD10, CCKAR, AQP3, SLC19A2, TJP3, ALK, NOP16, STK26, GDF2, PMS2, MMP17, IRF9, TGFBI, MCAM, H2AC14, H2AC7, YAP1, STARD10, H2AC12, H2AC8, H2AC4, ADPGK, H2AJ, MAP2K2,
FKBPL, PLA2G2A, MAPKAPK2, PPID, TLK1, SRPRB, MRTFA, MACROH2A2, VANGL1, RBM17, LTBR, CD74, DDX5, ASAH1, MIR15B, DGCR8, NBPF15, CADM1, ADIPOR1, H2AB1, PGF, H2AB2, H2AZ2, CCL21, MMP12,
NFAT5, FOXQ1, VASH2, HMX1, MAGEA3, VCAN, HOXA10, HFE, SEL1L, KIF15, GPR162, ACLY, PIM2, HTRA2, CTSC, NPR1, SLC6A1, NET1, PABPC1, OGA, PIK3R3, PLIN2, PYGL, LGALS7B, MAD2L1,
PIK3CG, DCTPP1, SENP1, CDK5RAP3, FUT4, GGT2P, IFITM1, FGFR3, SACK1B, HHIP, MPG, NOXA1, DSP, MECP2, CITED2, SULT1C3, PPIB, CMTM5, PYGM, PLAUR, TNIK, KIFC1, CPB1, BID, YES1,
KIF20A, FGF4, AGT, G3BP1, UBE2S, VWF, POLI, ZKSCAN7, STARD7, TNS4, ORAI1, PRMT6, DHDH, ERVW-1, TAF2, MIR19A, TMEM11, HADHA, EGR3, TFPI2, CCNC, DDX19B, TPT1, UBE2K, KHSRP,
LIG1, FANCF, GABARAPL1, CDT1, CCR5, PPY, CERS6, TMSB4X, CPD, PPP1R13L, FLNA, RAD17, KNG1, HES1, MGST1, VEGFB, PTGES, SPRING1, CNOT7, NKD1, EDN1, CEL, FUT6, RUVBL2, TCF7L2,
BMX, TFDP1, EYA2, HNRNPA2B1, SHC2, MIRLET7E, MED19, GLP1R, PPP5C, SMURF2, PADI4, NUAK1, ACACA, MLXIPL, STX3, FCGR1A, DAP, F8, YBX3, CXCR3, NCOR2

Gene set: adenocarcinoma cell
A cell of a cancer that begins in cells that line certain internal organs and that have glandular (secretory) properties. (BRENDA Tissue and Enzyme Source Ontology, BTO_0000604)
